GO term: regulation of vascular endothelial cell proliferation
Species: Sus scrofa
Database: Gene Ontology annotations
Description: Any process that modulates the frequency, rate or extent of vascular endothelial cell proliferation.
Identifier: GO:1905562
Parent terms: is a regulation of endothelial cell proliferation
Regulates: regulates vascular endothelial cell proliferation
Child terms with annotated genes: negative regulation of vascular endothelial cell proliferation (2); positive regulation of vascular endothelial cell proliferation (8)
Aspect: biological process
Evidence codes: IEA electronic annotation

Genes annotated directly (1):
- SLC39A9 (solute carrier family 39 member 9): involved in, IEA

Further genes annotated to more specific terms (10):
ADAM17, AKT3, APLN, CCL2, FGFR1, FLT1, MDK, PLCG1, SIRT6, SP1
